Organism: Homo sapiens
Source: Enrichr library Enrichr Submissions TF-Gene Coocurrence
Set type: genes that most often occur with a transcription factor in gene lists submitted by users
Resource: http://amp.pharm.mssm.edu/Enrichr

Genes (299):
ACTL6B, ADAM11, ADCY1, ADGRB1, ADGRB2, ADRA2A, AGAP2, ANK1, AP3B2, APC2, APLP1, ARC, ASCL1, ASPNAT, ATCAY, ATP1A3, ATP2B2, BCL11A, BCL11B, BHLHE22, BHLHE40, BRSK2, BSN, CACNA1A, CACNA1B,
CACNA1E, CACNA1G, CACNA1H, CACNA1I, CADM3, CADPS, CADPS2, CALY, CAMK2B, CAMK2N1, CAMK2N2, CASZ1, CBFA2T3, CDH22, CDK5R1, CDK5R2, CDKN1A, CELF3, CELF4, CELF5, CELSR1, CELSR3, CHD6, CHGA, CHGB,
CHRNA4, CHRNB2, CHST1, CNTN2, CPLX1, CPLX2, CRMP1, CRTAC1, CUX2, CYP26B1, DCLK1, DDIT4, DDN, DIRAS1, DISP2, DLGAP3, DLX2, DNAJC6, DNER, DPP6, DPYSL2, DPYSL5, DUSP8, EBF1, EBF3,
EEF1A2, EFNA2, EGR1, EGR2, EGR3, EGR4, ELAVL2, ELAVL3, ELAVL4, ELFN1, ELFN2, EN2, ENO2, ESRRG, FBXL16, FGF9, FGFR3, FOS, FOSL2, FZD9, GABBR2, GAD1, GAD2, GAP43, GBX2,
GDAP1L1, GDF15, GNAO1, GNG4, GRIA2, GRID1, GRIK3, GRIN1, GRIN2A, GRM4, GSE1, HAPLN4, HCN2, HCN4, HHAT, HOOK1, HOOK2, HRH3, HRK, HS3ST2, IGSF21, INA, INSM1, IQSEC3, ISLR2,
JPH3, JPH4, JUN, KCNA1, KCNA2, KCNB1, KCNC1, KCNC3, KCNH2, KCNH3, KCNK3, KCNMA1, KCNQ2, KIF1A, KIF5A, KIF5C, KIFC2, L1CAM, LHFPL3, LHX1, LHX2, LINGO1, LPAR1, LRRC4B, LRRN2,
LY6H, MAFA, MAFB, MAPK8IP2, MAPT, MAST1, MDGA1, MEIS2, MELTF, MGAT5B, MRTFA, MYT1, MYT1L, NCAN, NCOA3, NDRG4, NEFH, NEFL, NEFM, NELL2, NEUROD1, NEUROD2, NEUROG2, NFASC, NFIC,
NFIX, NMNAT2, NOVA2, NPAS4, NPPC, NPTX1, NPTX2, NR1D1, NR2E1, NR2F1, NR4A2, NR5A1, NRN1, NRSN1, NRXN1, NRXN2, NTN1, NTRK2, OLFM1, ONECUT1, ONECUT2, PANX2, PAX6, PCDH1, PCDH8,
PCSK1N, PCSK2, PDE4A, PKN1, PLEC, PLXNC1, PLXND1, POU3F1, POU3F2, POU3F3, POU4F1, PPP2R2C, PRG2, PRMT8, PSD, PSD2, PTP4A3, PTPRN, PTPRN2, PXDN, RAB3C, RAB6B, RAP1GAP, RASD2, RBFOX1,
RBFOX3, RET, RHBDL3, RIMBP2, RIMKLA, RIMS2, RPH3A, RTN1, RTN4RL1, RUNDC3A, S100G, SCG2, SCG3, SCRT2, SEMA6B, SEMA7A, SEZ6, SEZ6L, SHANK1, SHOX2, SLC12A5, SLC17A7, SLC1A2, SLC32A1, SLC6A1,
SLC6A17, SLC6A2, SLC8A2, SLIT1, SMIM29, SMPD3, SNAP25, SNAP91, SNCB, SOX11, SOX9, SPOCK1, SPOCK2, SPTBN4, SRCIN1, SRRM3, SRRM4, SST, STAC2, STMN2, STMN3, STMN4, STXBP5L, SULT4A1, SVOP,
SYT1, SYT2, SYT4, SYT5, SYT7, TBR1, TINAGL1, TLCD3B, TMEM145, TMEM151B, TMEM59L, TRIM67, TRIM9, TRPM2, TTBK1, TTC9B, TUBB3, UNC13A, UNC5A, VGF, VSTM2L, WNT7B, ZBTB16, ZFHX3

Set: SCRT1
